Organism: Drosophila melanogaster
Source: Alliance of Genome Resources disease annotations
Evidence codes: IEA electronic annotation

Associated genes (1):
- FoxP (Forkhead box P): implicated via orthology, IEA based on FOXP1 (Hsa)

Disease: intellectual disability-severe speech delay-mild dysmorphism syndrome
A syndromic intellectual disability characterized by global developmental delay with moderate to severe speech delay, dysmorphic craniofacial features, and gross motor skill delays that particularly affects expressive speech that has material basis in heterozygous mutation in the FOXP1 gene on chromosome 3p13.
Identifier: DOID:0111331
Synonyms: FOXP1 haploinsufficiency; FOXP1-RELATED CONDITION; FOXP1-Related Neurodevelopmental Disorder; FOXP1 syndrome; IDDLA; intellectual developmental disorder with language impairment and with or without autistic features
Parent terms: is a autosomal dominant disease; is a syndromic intellectual disability; is a autistic disorder; is a Language Development Disorders
